# SCRT1 (scratch family transcriptional repressor 1)

Organism: Homo sapiens
Source: ChEA3 tissue library, pancreas
Content: genes co-expressed with the factor in samples of this tissue

Co-expressed genes (300):
CELF3 FBXL16 KCNH2 SYT7 PTPRN PTPRN2 ATP2A3 SLC29A4 TMEM63C NKX6-1 NEURL1 CDH22 MAFB WFS1 DPP6 SLIT1 RAP1GAP2 INSM1 NYAP1 ARHGAP44 GNAO1 PHF2 CRMP1 CPLX2 SLC8A2
KIF5C APLP1 EMC10 CERK KCNJ11 SEZ6L2 BAIAP3 FAM222A RXFP3 MYO1D TSHZ1 MAP6 MADD DIP2C PSD SMPD1 DLG4 RAB15 SSTR1 TMEM179 PLAGL1 LDLRAP1 RUNDC3A KCNK16 MAPRE3
APBA1 ABCC8 MAFA NKX2-2 IRX2 GRIK5 RASA4 KIF13A PCSK2 SPTBN4 SNAP91 RTL5 ARVCF CACNA2D2 LAMP1 PHF21B MAPK8IP1 CDK5R1 MRGPRE CNKSR2 PLPPR2 OLFM2 ADCY1 RADX WSCD2
BACE1 ELAVL3 RASGRF1 MAPK8IP2 IQSEC1 ZMIZ1 SH3GL2 DNAJB2 MOB1B CNIH2 FBXL17 CELF4 MTUS2 SCAMP5 XKR7 ANKH CDK5R2 GLP1R SYT14 FOXB1 IQSEC3 CACNG5 MYT1 PTCH1 KIF1A
GSE1 TMEM65 MSI1 ZBTB4 PAX6 TOLLIP MRFAP1 SCG3 CACNA1H INA TRAPPC9 GGA2 DUSP8 HOOK1 VWA7 RCAN2 CD81 TPPP RTN1 UBE2QL1 KLHL34 PI4KA WHRN NRCAM NOVA2
ATP6V0A1 INSYN1 MBD1 KIF3B AMER3 SLC7A8 C14orf132 PGRMC2 MAST1 SLC22A17 UCN3 EML6 NECAB2 RAB12 CASR CAMKK1 CBX6 C3orf80 PDX1 TSPYL4 SMAD9 SOWAHA BCL2L2 FOXP4 FMN2
MEIS2 SLC22A15 PNMA1 VLDLR CMTM4 HS3ST3B1 PLCXD3 KNDC1 CAND2 LGI3 EPB41L3 SEMA6D MLXIPL SCRT2 INS ERO1B SLC23A2 UNC13A PGBD5 CIROZ PRRT3 GSTM3P1 RIN2 MAN1C1 PKD2
ZNRF2 ATP6AP1 MEF2A BSN ATP6V1B2 SHISA6 DACH1 FMC1-LUC7L2 EPM2AIP1 SLC6A17 PDE8B SEZ6L GPR148 RYBP NCKAP1 ADNP PPL AL049829.1 GRM4 SALL2 KCNK3 SYN1 SYT13 SDHCP4 ABHD15
MAN1A1 MPP2 PELI3 MAGEL2 STXBP1 NAPB MTSS2 TEF TMCC3 ELAPOR1 PARM1 TSPYL1 CDIP1 INS-IGF2 PTGDR2 STXBP5 COL5A3 PDZRN3 PAPSS2 KIAA0408 GRIA4 VEZF1P1 ZNF300P1 SNX29 SMARCA2
EEIG1 PHYHIPL SYT11 SEZ6 CAMK2B PPP1R3F NFASC VPS26B SYNGAP1 NCAM1 NDFIP1 PPP3CB CLCN4 AMPD2 TMEM8B FAR2P2 VEGFA G6PC2 SIX3 DOCK3 RP11-472B18.1 LRP11 EFR3B CDC42SE1 RAP1GAP
ARNT2 CD200 SLC6A19 RP11-266E8.2 PPP1R12BP1 ZNF697 HAPLN4 AC025263.3 VN1R8P RP11-480O10.2 RP3-455H14.1 RP6-159A1.2 UBE2HP1 GNAQP1 CDY7P RP5-964H19.2 RP11-307L3.2 ZFTA CTD-2299E8.1 MTATP8P2 PSMC1P3 TPD52 ZNF736P11Y GRM3 GBP1P1
RP11-159K7.1 KRTAP5-4 RP11-548N1.1 AC015688.3 RP11-534I8.1 BRD7P1 LAMC3 AK6P2 SALL3 RPS3AP46 SEC63P2 OR7E55P SIX2 PPP1R2B SCUBE1 NHLH2 CTD-3233P19.8 CELF5 SLC4A8 VPS37A RP11-638L3.4 RP11-329N22.2 HMGN1P14 RP13-383K5.4 RPL7AP69
